# Peripheral Nerve Sheath Neoplasm

Organism: Homo sapiens
Source: Enrichr library DisGeNET
Set type: genes associated with a disease
Resource: https://www.disgenet.org

Genes (10):
CDKN2A, EED, FOXR2, MIR210, NF1, SOX10, SST, SUZ12, TP53, VEGFA
